# Morphological abnormality of the central nervous system

Organism: Homo sapiens
Source: DisGeNET, all sources
Class: Anatomical Abnormality

Score 0.3 or more (2):
- APC2 (APC regulator of Wnt signaling pathway 2)
- DLL1 (delta like canonical Notch ligand 1)

Score 0.1 to 0.3 (8):
- ADK (adenosine kinase)
- CACNA1A (calcium voltage-gated channel subunit alpha1 A)
- CREBBP (CREB binding lysine acetyltransferase)
- MTOR (mechanistic target of rapamycin kinase)
- TTN (titin)
- USP9X (ubiquitin specific peptidase 9 X-linked)
- SYNE1 (spectrin repeat containing nuclear envelope protein 1)
- TTN-AS1 (TTN antisense RNA 1)

UMLS: C4021765
